# ATF4-CREB1 transcription factor complex (GO:1990589)

Organism: Rattus norvegicus
Source: miEAA, GO Annotations indirect mature

microRNAs (1):
rno-miR-181a-5p
